activation of GTPase activity (GO:0090630)
Drosophila melanogaster, FlyEnrichr library GO Biological Process GeneRIF

Set type: genes linked to the term through PubMed papers that mention both

Genes (21):
192347 foxo Git hh hpo Mgtor Myc Orai pont Rab11 Rap1 Ras85D rept Rho1 RhoGAP18B RtGEF sqh mTor tsr wac wts
